Organism: Mus musculus
Source: Alliance of Genome Resources disease annotations
Evidence codes: IEA electronic annotation

Associated genes (1):
- Tsen34 (tRNA splicing endonuclease subunit 34): implicated via orthology, IEA based on TSEN34 (Hsa)

Disease: pontocerebellar hypoplasia type 2C
A severe pontocerebellar hypoplasia that is characterized by progressive microcephaly, extrapyramidal dyskinesia, seizure and failure to thrive, has material basis in autosomal recessive inheritance of mutation in the TSEN34 gene.
Identifier: DOID:0060269
Synonyms: PCH2C; TSEN34-RELATED CONDITION
Parent terms: is a autosomal recessive disease; is a pontocerebellar hypoplasia type 2
